Muscle fiber atrophy
Homo sapiens, Human Phenotype Ontology gene annotations

Identifier: HP:0100295
Synonyms: Muscle fiber degeneration; Muscle fibre degeneration
Parent terms: is a Abnormal muscle fiber morphology
Child terms with annotated genes: Type 2 muscle fiber atrophy (23); Type 1 muscle fiber atrophy (18)

Genes with this phenotype in their diseases (42):
- ACTN2 (actinin alpha 2): myopathy, congenital, with structured cores and z-line abnormalities (OMIM:618654)
- ADGRG6 (adhesion G protein-coupled receptor G6): lethal congenital contracture syndrome 9 (OMIM:616503, 1/4)
- ALDOA (aldolase, fructose-bisphosphate A): Glycogen storage disease due to aldolase A deficiency (ORPHA:57, frequent)
- ALS2 (alsin Rho guanine nucleotide exchange factor ALS2): Juvenile amyotrophic lateral sclerosis (ORPHA:300605, frequent)
- ANO5 (anoctamin 5): Anoctamin-5-related limb-girdle muscular dystrophy R12 (ORPHA:206549, frequent)
- ATP13A2 (ATPase cation transporting 13A2): Juvenile amyotrophic lateral sclerosis (ORPHA:300605, frequent)
- BAG3 (BAG cochaperone 3): autosomal dominant distal hereditary motor neuronopathy 15 (OMIM:621094, 2/3)
- CPT2 (carnitine palmitoyltransferase 2): Carnitine palmitoyl transferase II deficiency, myopathic form (ORPHA:228302, frequent)
- DNM1L (dynamin 1L): encephalopathy, lethal, due to defective mitochondrial peroxisomal fission 1 (OMIM:614388, 1/1)
- ERLIN1 (ER lipid raft associated 1): Juvenile amyotrophic lateral sclerosis (ORPHA:300605, frequent)
- FASTKD5 (FASTK mitochondrial RNA regulator 5): (OMIM:621431, 1/2)
- FUS (FUS DNA/RNA binding protein): Juvenile amyotrophic lateral sclerosis (ORPHA:300605, frequent)
- GNE (glucosamine (UDP-N-acetyl)-2-epimerase/N-acetylmannosamine kinase): Juvenile amyotrophic lateral sclerosis (ORPHA:300605, frequent)
- GOLGA2 (golgin A2): developmental delay with hypotonia, myopathy, and brain abnormalities (OMIM:620240, 1/1)
- HEXB (hexosaminidase subunit beta): Sandhoff disease, adult form (ORPHA:309169, occasional)
- HNRNPA2B1 (heterogeneous nuclear ribonucleoprotein A2/B1): inclusion body myopathy with early-onset Paget disease with or without frontotemporal dementia 2 (OMIM:615422)
- IFIH1 (interferon induced with helicase C domain 1): Singleton-Merten syndrome 1 (OMIM:182250)
- LAMA2 (laminin subunit alpha 2): Laminin subunit alpha 2-related congenital muscular dystrophy (ORPHA:258, very frequent)
- LMNA (lamin A/C): congenital muscular dystrophy due to LMNA mutation (OMIM:613205, 12/12)
- MYH7 (myosin heavy chain 7): Classic multiminicore myopathy (ORPHA:324604, frequent)
- PLOD1 (procollagen-lysine,2-oxoglutarate 5-dioxygenase 1): Kyphoscoliotic Ehlers-Danlos syndrome due to lysyl hydroxylase 1 deficiency (ORPHA:1900, occasional)
- POLG (DNA polymerase gamma, catalytic subunit): progressive external ophthalmoplegia with mitochondrial DNA deletions, autosomal recessive 1 (OMIM:258450, 1/1); Autosomal recessive progressive external ophthalmoplegia (ORPHA:254886, occasional)
- RCC1 (regulator of chromosome condensation 1): infection-induced acute-onset axonal neuropathy (OMIM:621333, 2/2)
- RRM1 (ribonucleotide reductase catalytic subunit M1): Autosomal recessive progressive external ophthalmoplegia (ORPHA:254886, occasional)
- RYR1 (ryanodine receptor 1): King Denborough syndrome (OMIM:619542, 4/4)
- SELENON (selenoprotein N): Classic multiminicore myopathy (ORPHA:324604, frequent)
- SIGMAR1 (sigma receptor chaperone 1): Juvenile amyotrophic lateral sclerosis (ORPHA:300605, frequent)
- SORD (sorbitol dehydrogenase): Juvenile amyotrophic lateral sclerosis (ORPHA:300605, frequent)
- SPG11 (SPG11 vesicle trafficking associated, spatacsin): Juvenile amyotrophic lateral sclerosis (ORPHA:300605, frequent)
- SPTLC1 (serine palmitoyltransferase long chain base subunit 1): Juvenile amyotrophic lateral sclerosis (ORPHA:300605, frequent)
- SPTLC2 (serine palmitoyltransferase long chain base subunit 2): Juvenile amyotrophic lateral sclerosis (ORPHA:300605, frequent)
- STAC3 (SH3 and cysteine rich domain 3): Native American myopathy (ORPHA:168572, occasional)
- SYNE1 (spectrin repeat containing nuclear envelope protein 1): Juvenile amyotrophic lateral sclerosis (ORPHA:300605, frequent)
- TARDBP (TAR DNA binding protein): Juvenile amyotrophic lateral sclerosis (ORPHA:300605, frequent)
- TK2 (thymidine kinase 2): Autosomal recessive progressive external ophthalmoplegia (ORPHA:254886, occasional)
- TOP3A (DNA topoisomerase III alpha): Autosomal recessive progressive external ophthalmoplegia (ORPHA:254886, occasional)
- TRAPPC11 (trafficking protein particle complex subunit 11): TRAPPC11-related limb-girdle muscular dystrophy R18 (ORPHA:369840, frequent)
- TRIP4 (thyroid hormone receptor interactor 4): spinal muscular atrophy with congenital bone fractures 1 (OMIM:616866, 3/3)
- TRMT2B (tRNA methyltransferase 2B): Juvenile amyotrophic lateral sclerosis (ORPHA:300605, frequent)
- TTN (titin): Classic multiminicore myopathy (ORPHA:324604, frequent)
- UBQLN2 (ubiquilin 2): Juvenile amyotrophic lateral sclerosis (ORPHA:300605, frequent)
- VPS13A (vacuolar protein sorting 13 homolog A): Choreoacanthocytosis (ORPHA:2388, frequent)

Further genes annotated to more specific terms (35):
COL13A1 CASQ1 HACD1 HNRNPK MYL2 CNBP COLQ EMD ORAI1 TPM3 ACTA1 SARS2 FHL1 SYNE2 OBSCN UNC13A MT-CO1 CHRNA1 LPIN1 MAP3K20 GFPT1 ITGA7 STIM1 HSPB8 GYS1
TMEM43 CHAT MUSK LAMB2 TPM2 ALG14 CHRNE MT-CO3 SPTBN4 PNPT1
